Organism: Homo sapiens
Source: MSigDB 2026.2.Hs, GO biological process

Members (25):
MIR204, YAP1, BMP10, MIR19B1, ZFPM2, FGFR2, CCNB1, FGF2, RBPJ, MIR548C, TGFBR3, NOTCH1, ERBB4, MIR590, TBX20, GLI1, MIR222, CDK1, NRG1, MIR509-1, MEF2C, TBX2, PIM1, BMPR1A, MIR199A1

Gene list: GOBP_POSITIVE_REGULATION_OF_CARDIAC_MUSCLE_CELL_PROLIFERATION
positive regulation of cardiac muscle cell proliferation
Exact source: GO:0060045
